Organism: Bos taurus
Source: Gene Ontology annotations
Aspect: molecular function
Evidence codes: IEA electronic annotation; ISS sequence or structural similarity

Genes annotated directly (1):
- NME1 (non-metastatic cells 1, protein (NM23A) expressed in): enables, IEA; ISS

GO term: farnesyl diphosphate kinase activity
Catalysis of the reaction: 2-trans,6-trans-farnesyl diphosphate + ATP = 2-trans,6-trans-farnesyl triphosphate + ADP.
Identifier: GO:0047887
Synonyms: farnesyl-diphosphate kinase activity
Parent terms: is a kinase activity; is a phosphotransferase activity, phosphate group as acceptor
